Organism: Homo sapiens
Source: ENCORI (starBase), predicted sites supported by Argonaute CLIP-seq

Targets (1022):
ANAPC5 ATE1 HMGN4 DDX11 JAG1 CD99L2 AHNAK2 C2CD5 ELL2 CBL CELSR2 FLNA CEP104 MRPS25 TNRC18 DCP2 NME6 SPAG9 IMPDH1 RAB17 ERLIN1 GNAQ ASXL2 ZBTB5 ANKLE2
PPM1F PTPRT ABCB9 KDM2A SEPTIN8 PRRC1 HHIP GNS TALDO1 TEAD1 RAP2B RAB5B SPTLC2 SMAD4 ZSCAN2 BTF3L4 EIF4EBP2 ATP6V1C1 CCNT1 CASP2 GJC1 SQSTM1 CMTM7 SSR1 G6PC3
E2F3 RAB2B NRDE2 SETD7 STAU1 DNMT3B POLR1A GATAD1 ZMAT3 SYNPO2 HES2 ZNF721 KLHL6 TCAF1 NCR3LG1 RNASEH2C MXD4 CDH1 YY1AP1 CHST10 ZBED3 CAPNS1 RC3H2 H1-0 KIAA2013
PLEKHB2 NECAP2 UBE3B UBE2G2 DRG2 JARID2 PSMC3IP NFIC OXSR1 DBF4B DENND5B ANKRD49 TUB NCOA1 YIPF4 CAMK2B ZNF207 ERI1 MTHFD2 MED19 TPM4 DHX33 ARF3 DRC4 CTTN
TNRC6A PPP1R3D MGAT3 GSK3B NRSN2 THOC7 RBFOX1 ABCC1 BICD2 AKIRIN2 GLYR1 ATP2B2 MAFF MARS1 CNPY3 GPRC5B EREG ATP2B1 C5orf24 DOLPP1 KIF1B RNF112 MLXIP RRP1B PRDX2
EDA NDUFB4 MBD1 BNIP2 BTBD3 TMEM37 VPS53 PHAF1 CSNK1G1 ZNF609 LIMD2 ZKSCAN5 MYO18A TMEM242 NR6A1 COL4A2 NSG2 PPP2R3A MTCL2 EVC MBTD1 RNF40 CRTC2 SCRN1 PDK4
PARD6B AC020765.6 SMURF1 ASAP1 CTSA RCAN3 NT5C2 FAM168A NHLRC3 FAM117B DST LARP1 TP53 RAD9A SMG5 TNS1 ERI3 MKLN1 IPO9 RRP7A NAV1 ALPP RAI14 CDK6 RALY
TRIM44 TNIK VOPP1 TRMT2A SEL1L METAP1 C3orf52 SH3BP2 NPTXR SNRNP70 PTGFRN TAOK1 LIFR DCTN5 BSN UBE2F-SCLY MAP3K9 RABGAP1L PTGR3 TACC1 MEF2D PROM2 R3HDM4 ZNF783 KCTD20
PSENEN SLC26A6 MAVS RNF213 RDH11 NMT1 PRMT2IP KCNMB4 SF3A3 DHX40 PDE5A REL TMEM120B OPA3 FAM131B B4GALT2 YRDC EPDR1 SPECC1L PRKCB BTG2 THBS1 COMTD1 CNOT4 FAM219A
TSEN54 OSBPL8 ZNF512B ZNF618 SF3A1 ATP2C1 GOLGB1 PI4KB LEPROT MEX3B IFNAR1 RPS17 SEC62 PALM2AKAP2 PIK3R1 DTD2 CLUH NAGA GREM1 NACC1 TMEM44 BEND3 EMP1 LLPH USP10
FAM8A1 PSD3 KIF1A ZDHHC23 CHD6 CHD1 RCL1 CHRAC1 BLCAP SMIM3 SELENOI KLHL21 HOMER1 EBPL AC135178.3 ANP32E CBX6 SLC35B2 NF2 HYOU1 IBA57 CUL3 LANCL1 COXFA4 OTULINL
KDELR2 TOX4 CHD2 CYB561 ERBB3 GRPEL2 LCOR TRAM2 ANKRD11 ARHGEF11 GPRC5A FZD4 SLC2A3 SPRED1 USP37 PSMD1 AGFG2 NRBP2 MRPL42 TSN ITPRIP MED22 TUBGCP5 KLK4 POLE
PUDP LARP4 EGFR PDE4DIP EHD3 DERPC RGL3 ERC1 SERPINE1 PPP1R12C PEX19 SRF VEGFA C1orf198 TEAD3 PNKD RPAP1 SLC35D1 SV2B RUSC2 DNHD1 CD68 CHTF8 ARID1A RPS6KA3
TOLLIP AKNA ATXN1 GMPPB GFOD1 MAP4K5 ZMYND19 CSNK1D PSMC4 PPP1R13B ZNF445 KMT2A ZBED10P ERG28 ULK2 SART3 ZYX ETS2 STK4 NOP56 C22orf39 ZNF627 PLEKHJ1 TYRO3 UBQLN1
SPTBN2 TMTC3 ZFYVE26 ECE1 IMPA1 CHML DSG2 ZNF770 CNOT2 LGALS3BP NSUN2 RANGRF TGFBR1 ANP32B MON1B DEGS1 MUC15 LONP2 CSF1 ABCB1 MTDH TAB3 EME2 TTBK2 CDK5R1
DPYSL5 PLPP3 RBAK NFIB WNT5A NUP62 CREB3L1 TROAP LAMC1 AC015813.2 ALX4 ERBB2 AFAP1 TBL1XR1 THRA MTR TRIM14 PPARA TIMP3 ZNF74 LRRC32 TMEM245 ILF3 SLC7A6OS KLF9
PIEZO2 APOBEC3C SERINC1 CNOT12 HOMER2 GPAT4 B3GALT6 USP31 FADD ALDH1L1 PTAR1 PPARD KHSRP SSH2 AFF3 ITGA5 MFN1 GPATCH2L NOL4L NECAP1 CALR MSN FAM53C DPH1 TBC1D9B
TRIOBP CCDC71L CTU2 HERC2 RPRD1A IL24 NECTIN1 RASA2 POLR3H DR1 SLC7A5 ATN1 KLF7 MED24 KAZN RHOC ZNF592 TDP1 NEK6 SLC41A1 TOP3B DHRS3 BTBD10 N4BP1 ST3GAL1
MSI2 IFRD2 BTRC C9orf78 APPBP2 KLHL24 FASTK DYNLL2 COX6B1 THOC2 PLCB1 FMNL3 PANK3 MYO1C DDIT4 EPN2 SLC25A36 RNF2 HYPK RTL8C DFFA VPS36 IREB2 JPT2 PIP4K2A
ABCF2 PVR USP38 NFIA GFAP WDR36 MECP2 RGMA ACACA RTN3 PSME3 LIMD1 BMPR2 CDV3 BPNT2 MTF1 JMJD1C URGCP ANXA11 CAMK2D PHB2 CCT3 DDX19A UFM1 CHMP7
GORASP2 BRD4 FUT1 SRRM4 HIF1AN NFATC2IP SIK2 SERF2 N4BP2L1 YDJC RAD23A ATXN7L3 NR3C1 SMC3 NADK THBD STC2 HS6ST1 ZNF496 PSMD2 ACER3 NAP1L4 TATDN2 KLHDC8B PDPR
MED8 OVCA2 WDR82 ARHGEF39 MIGA1 ZDHHC8 PPP1R26 MCU WDR6 AL135905.2 BAG5 SETD5 CALCOCO1 RBM14 PLA2G12A CLIP3 MRPS16 RGP1 ENC1 HIP1 ABLIM1 PDXK TSPAN14 PPP3CA IGFBP5
ARHGEF40 KIAA0930 SPARC CBX5 MOSMO POGZ TBC1D13 LNPEP SIGMAR1 ZNF292 GAB2 TENT5A PPFIBP1 HYCC2 HAUS5 POLD3 CABLES2 SCARB2 SCAMP4 THSD4 ZFAND4 SPINT1 CLOCK CORO6 C2orf68
MAN1B1 HOXA10 GRSF1 NPTX1 NEURL1 COL5A1 AMDHD2 SMYD4 WWTR1 MTOR AMMECR1 DPH3 CUX1 AFF4 STRN4 CHD4 CACNB2 PLXND1 IFFO2 SLC37A3 CAMK1D IRF4 NSD1 EDEM1 BCL2L1
HIPK1 SLC8A1 ELAC2 PPP1R21 POGK POMT2 HOXB6 ADGRA2 PTK2 MBD3 NEMP1 KMT5A TUBB4A TEDC2 LIMK2 PPP2R2C PEAK1 KIF11 CUEDC1 BMF CNTNAP1 IPPK SLC9A1 PFKFB2 ZNF625
CARD19 PTPRN2 SHCBP1 MTHFR KBTBD6 DAP BCL2L11 BCL3 FAM199X LSM12 FAT3 CCDC186 STK35 SYNGR1 ZNF263 RBM3 CBX8 SEC13 PLEK SLC35B1 ZDHHC17 ARHGEF17 RRP8 RAB10 AJUBA
FBRS HIPK2 NOL6 KPNB1 KIF1C LASP1 C1orf21 BCAR1 PTP4A1 GCNT2 AL136295.5 WWP2 SVIP PIP4K2B DDX55 DYNC1LI2 ST3GAL4 PPP6R1 TCAP CNOT9 ZNFX1 TBC1D20 RIMS4 KMT2C PXDC1
VAPB PGM2L1 TRIP10 EMC1 ADPGK SAMD8 GAPVD1 SRSF1 RABEP1 DBNL SLC41A3 TOB2 PDIA3 CIRBP ADCY2 FZD5 ABHD2 UBE4A ADAT1 DAGLA ISG20L2 IQSEC1 DVL3 RRAGD NR2F6
ARNT2 AC022384.1 NCAPH2 DES DHX8 TRIM4 STX1A BAK1 SLC7A2 IRGQ PPIG HNRNPA1 AC012184.2 MED14 XIAP BDKRB2 KDM5C IL1R1 SLC4A8 TTLL4 PDAP1 DCTN1 DESI2 GRK4 ONECUT2
PGAP6 AK4 QSER1 GSPT1 NUP153 MID1 ANKS1B SARM1 DEPDC5 ACTN4 ATP1A3 ODAD3 SORBS1 EPS8L2 RNF44 TAFA2 TANC2 COL27A1 RAB11FIP5 VPS37D NKTR MCM2 SPATS2 TBC1D16 HARS1
ZNF805 UBN2 EIF4E2 MESD TEAD4 ICMT GTF3C2 SLC7A6 CDK16 FTSJ3 RNF31 FADS1 SS18L1 RSPRY1 KCNC3 SETBP1 ATG10 YME1L1 PRCC MPHOSPH9 NRAS CYP1A1 LMAN2 NSD2 PCBD1
ZNF142 NEDD9 RPS6KA1 PSME3IP1 JUND SAMD12 KIAA1143 TGFBR2 CREB3L4 MCRIP2 GEMIN7 MACC1 SAPCD2 AC245033.1 YARS1 PCNP GATAD2A PPP6R3 SYT7 RHBDD1 SLAIN2 LLGL2 LRRC1 STARD4 SLC36A1
ZNF791 RPL15 MTFR1 SUSD6 ADD2 TBC1D24 PRKAR2A ATM SPG11 BABAM1 KMT2B SORT1 ABCA3 GRPEL1 PNPO C1orf226 GALNT10 SMAD2 TCHP TNS2 NR2C2AP RANBP10 PLAGL2 RAB11FIP1 BRWD3
PTPRN EXOC2 MOB3A KIT TMED2 MTURN ALPK3 ZNF621 CPNE3 SESN3 NME3 BRCA1 RNMT MSH6 CTNND1 CAMK4 NONO MYO1E GRIN1 NUPR1 ERCC2 TNFAIP2 PPP1CC ASCC3 SLC6A6
ZBTB21 UNC5B AC006030.1 PTPRE PATL1 RYBP HNRNPUL1 C2CD2 NCDN ACSL3 KBTBD2 RPL37 AC011511.1 PPP4R1 SUCLA2 ZNF862 NEBL INPP5F KLC1 DAPK3 BCL9L NLGN3 CHPF2 RGL1 SSX2IP
PFDN1 HDIP1 FIBCD1 INTS1 DCAF16 FCER2 DUSP5 AC068946.2 AREL1 POLR3A HMGCR ATP6V1D ANKRD10 RLIM ADGRG6 PKDCC MMP16 PPFIA1 ZC3H4 ZNF704 TMEM259 UMPS QRICH1 SCLY ADGRG1
APC TUBG1 TSPOAP1 SRM ZRANB1 GLDN DGKZ ADAM17 GRB2 CNPY2 ZNF500 WIPF2 CAPRIN1 MLEC KPNA6 PGK1 MYLK IFNAR2 ATG9A NEK9 CBLN2 XYLT2 POLR2E NFAT5 SLC2A1
RAB3B VCF1 MINK1 RAB11FIP4 SEC22C RAF1 KBTBD11 CEMIP2 CLPB VPS51 PBX1 ATRN PIGS ARFGAP1 RIT1 EIF3F FZD10 TTYH3 ZNF652 ACAP2 DSN1 MGLL HPS4 GSTCD USP22
TRIM11 RASSF2 TXNDC9 SIRAL2 CIT SRSF4 MAPK1 PODXL FDX2 BCL9 SOX10 VWA1 AMOTL2 ARL10 ARID5B C9orf40 PEPD KRABD2 SIX4 DHX38 PPP1R16B AL445524.2 FLNB MRPL19 ZNF362
PIK3C2A ZNF708 NRIP1 TPPP GLRA3 CTDSPL SMURF2 USP14 ELK4 SYNJ1 SPOUT1 KHDRBS1 COL11A1 SMARCD1 SNX27 MAU2 EGR1 AL441992.2 AEBP1 FZR1 FYN FBXO41 CCNT2 SESTD1 DENND2B
EGLN1 LDLR ARHGAP35 SLC50A1 FOXC1 KIAA1549L ARMC6 TM4SF1 NXF1 TMEM45B PIP5K1C XYLB LRRC58 MAFK CASP7 ZKSCAN1 NOP9 RBM33 CEBPG ST3GAL5 SOCS5 BX255925.3

microRNA: hsa-miR-1343-3p
